# WP_GPCRS_CLASS_A_RHODOPSIN_LIKE

Organism: Homo sapiens
Source: MSigDB 2026.2.Hs, WikiPathways

GPCRs class A rhodopsin like

Members (260):
ACKR2 ACKR3 ACKR4 ADORA1 ADORA2A ADORA2B ADORA3 ADRA1A ADRA1B ADRA1D ADRA2A ADRA2B ADRA2C ADRB1 ADRB2 ADRB3 AGTR1 AGTR2 APLNR AVPR1A AVPR1B AVPR2 BDKRB1 BDKRB2 BRS3
C3AR1 C5AR2 CCKAR CCKBR CCR1 CCR10 CCR2 CCR3 CCR4 CCR5 CCR6 CCR7 CCR8 CCR9 CCRL2 CHML CHRM1 CHRM2 CHRM3 CHRM4 CHRM5 CMKLR1 CMKLR2 CNR1 CNR2
CX3CR1 CXCR1 CXCR2 CXCR3 CXCR4 CXCR5 CYSLTR1 CYSLTR2 DRD1 DRD2 DRD3 DRD4 DRD5 EDNRA EDNRB F2R F2RL1 F2RL2 F2RL3 FFAR1 FFAR2 FFAR3 FPR1 FPR2 FPR3
FSHR GALR1 GALR2 GALR3 GHSR GPER1 GPR12 GPR15 GPR161 GPR17 GPR171 GPR173 GPR174 GPR18 GPR19 GPR20 GPR21 GPR22 GPR25 GPR27 GPR3 GPR31 GPR32 GPR34 GPR35
GPR37 GPR37L1 GPR39 GPR4 GPR42 GPR45 GPR50 GPR52 GPR6 GPR63 GPR65 GPR68 GPR75 GPR83 GPR85 GPR87 GRPR HCAR1 HCAR3 HCRTR1 HCRTR2 HRH1 HRH2 HRH3 HTR1A
HTR1B HTR1D HTR1E HTR1F HTR2A HTR2B HTR2C HTR4 HTR5A HTR6 HTR7 LHCGR LPAR4 LPAR5 LPAR6 LTB4R MAS1 MAS1L MC1R MC2R MC3R MC4R MC5R MCHR1 MLNR
MTNR1A MTNR1B NMBR NMUR1 NMUR2 NPBWR1 NPBWR2 NPFFR1 NPFFR2 NPY1R NPY2R NPY4R NPY5R NPY6RP NTSR1 NTSR2 OPN1LW OPN1MW OPN1SW OPN3 OPN4 OPRD1 OPRK1 OPRL1 OPRM1
OR10A4 OR10A5 OR10H1 OR10H2 OR10H3 OR10J1 OR11A1 OR12D3 OR14J1 OR1A1 OR1A2 OR1C1 OR1D2 OR1D4 OR1D5 OR1E1 OR1E2 OR1F1 OR1G1 OR1I1 OR1Q1 OR2A4 OR2AG1 OR2B2 OR2B3
OR2B6 OR2C1 OR2D2 OR2F1 OR2F2 OR2H1 OR2H2 OR2J1 OR2J2 OR2J3 OR2S2 OR2T1 OR2W1 OR3A1 OR3A2 OR3A3 OR5F1 OR5I1 OR5V1 OR6A2 OR6B1 OR7A10 OR7A17 OR7A5 OR7C1
OR7C2 OR8B8 OR8D2 OXTR P2RY1 P2RY10 P2RY11 P2RY12 P2RY13 P2RY14 P2RY2 P2RY4 P2RY6 PRLHR PTAFR PTGDR PTGDR2 PTGER1 PTGER2 PTGER3 PTGER4 PTGFR PTGIR RGL4 RHO
RRH SSTR1 SSTR2 SSTR3 SSTR4 SSTR5 SUCNR1 TBXA2R TRHR XCR1

Exact source: WP455
